Organism: Homo sapiens
Source: Harmonizome dataset GeneRIF Biological Term Annotations
Set type: biological term
Association: gene-biological term associations from literature-supported statements describing functions of genes
Measurement: association by literature curation

Genes (318):
TMEM43, PDE3A, ITGAM, CCR5, CASP3, SHH, VCAM1, JARID2, MTHFR, MECP2, TBX18, JUP, TNNT1, MYL2, POMT1, ACTC1, FGFR1, IL10, NKX2-5, UCN2, CNTLN, JAG1, CCN2, IL1B, BIRC5,
IL1RN, CDH2, MYH7B, GREM1, LCN2, CXADR, NDUFV1, CMYA5, FXYD1, NPPA, MEF2A, SLC6A8, RTN4, MIR499A, PTGDS, REN, ABCC1, CAV3, NRG1, MEF2C, IGF1R, MYOCD, DTNBP1, SCN5A, NPY2R,
POU5F1, CASQ2, PGF, VDR, TNNI3, PDE4A, NPPB, SMYD1, PRKAG2, RYR1, NPR2, RANBP9, PPARG, MGP, CHGA, NMB, ATP5PF, LDB3, F5, INHBA, SERPINE1, NOS3, HAND1, TIMP4, MT-TQ,
AR, KCNH2, GRK2, PERP, RBP1, ALDH2, CRP, HMGB1, GNA11, PRDM16, DDAH2, ADD3, ENPP1, IGF1, MPO, ERBB4, ICAM1, FGF23, LDLR, HCN4, MT-TM, MMP2, AHSG, ELN, MYBPC3,
DMD, GNAQ, ACE2, ESR1, CYP11A1, MTTP, GATA4, HLA-DRB1, ADRB2, CMA1, TNC, HCRT, CDKN1A, MAP2K2, OLR1, EDNRA, ACE, TBX20, RYR2, LMNA, AOC3, AGTR1, CYP2J2, PRL, TERT,
COL4A1, APOE, TTN, FASLG, MUC16, ARG1, GH1, TTR, FOXH1, CACNB2, BMPR1B, GDF15, KCNQ1, STUB1, MTNR1B, CFLAR, MIR146A, ANXA5, NR3C1, TLX2, FKBP1B, PEPD, ATP6AP2, AVP, MDK,
KCNE2, LGALS3, PPP3R1, DPP4, PON2, PF4V1, TGFBR2, DEPP1, TGFB1, GNB3, IFNG, FAS, APP, SLC25A46, LEPR, ATP2A2, TFAM, BIN1, YBX1, CD34, ADCY6, ITGB1, CTF1, SCN3B, TPM1,
PPARGC1A, ADM, KCNA5, SPRY1, IL17A, MIR1-1, NPPC, HAND2, KCND3, SALL4, ESR2, PITX2, IRX4, FABP3, MYL3, SCN1B, TRDN, FGF2, TNNT2, CD163, KCNJ2, TNFRSF1B, CRIPTO, DSG2, CST3,
CTNNA3, PON1, CALM1, PTH1R, PTHLH, APLNR, TBX2, SIRT1, PSEN1, IL18, MYH7, ACAT1, ISM2, IGF2, IL4, ADD1, MT-ND1, MIR155, GHRL, VEGFA, AGT, LGALS1, HRC, POMT2, VWF,
PLN, TNF, PRKG1, IL21, IL33R, PTEN, TP63, KCNE1, ACVR1, CYP3A5, PPARA, CKMT1B, GSK3B, CYBA, SCG2, NOTCH1, SLC6A4, GJA1, TAFAZZIN, SPP1, TBX1, MMP9, RLN2, UCN, GHSR,
ADRA2C, NFATC1, DPP6, NCAM1, DES, RXRA, TNFRSF1A, SLC29A3, KCNN2, GSTP1, CYP11B2, CXCL12, DSP, RBM20, BDNF, APLN, MIR22, IL6, ADIPOQ, MIR150, ADRB1, FLT1, MMP3, SLC22A3, AGTR2,
PROM1, MIB1, CACNA1C, PKP2, MTRR, CCL2, TLR4, FN1, TXN, ARFGEF2, ERBB2, PLTP, BMP4, GLP1R, CKM, CTNNB1, RELN, COMT, MYH15, TLR6, HGF, HEY2, NFKB1, PTH, GATA6,
LOX, FABP4, TIMP1, TBX5, KCNJ5, NPR1, NR3C2, DSC2, SERPIND1, MAPT, EDN1, TNFRSF11B, AMPD1, RENBP, GRM5, ITGA7, PDGFRA, ACSM3

Gene set: ventricular
